TG(24:1(15Z)/20:3n6/22:4(7Z,10Z,13Z,16Z))
Homo sapiens, Harmonizome dataset HMDB Metabolites of Enzymes

Link: http://www.hmdb.ca/metabolites/HMDB52212
Set type: metabolite
Association: protein-metabolite associations by manual literature curation
Measurement: association by literature curation

Genes (34):
APOA4, MOGAT2, PNPLA3, CPT1B, CEL, LIPA, LIPC, PNPLA4, APOB, LIPF, MOGAT1, MGLL, MOGAT3, APOE, LPL, PLB1, APOC3, CPT1A, APOA5, PNLIPRP1, LIPG, PNLIP, CETP, CPT2, P4HB,
SLC27A1, PNLIPRP2, CD36, LIPE, MTTP, APOA1, DGAT2, DGAT1, CES1
